Organism: Homo sapiens
Source: ChEA3 tissue library, prostate
Content: genes co-expressed with the factor in samples of this tissue

Co-expressed genes (300):
ZNF174, ZNF57, C21orf91, ZSCAN32, PRPF18, ZNF267, RP11-611O2.3, ARK2N, IQCH, SMG1P6, OBI1, RP11-618P13.1, ALG10, SMG1P2, ZNF805, CSNK1G1, LRRC37A6P, C16orf46, FLVCR2, ZNF256, RP11-27I1.4, EAF1, DCP1A, RP11-50E11.2, SLC30A5,
RCL1, ZNF137P, SLC25A51, PRDM4, CTD-2331H12.8, DCUN1D2, SMIM10L2B, LRRC37A15P, MRPS31P4, KLRA1P, KLHL11, ZNF845, RP11-111F5.5, RP11-231C14.6, EFL1, RP11-73B2.6, RPL23AP64, OR5BK1P, ZC3H10, RPS4XP16, PALB2, FAM91A1, CTC-459F4.6, NFATC3, KDM8,
LA16C-306E5.2, BEND3P3, SMURF2P1, YTHDF3, MIPEPP3, ZNRF2P2, RP11-572F4.1, PDPK1, PPP1R2, TEX12, ZNF286A, KRT18P7, FAM91A3P, TP53TG3D, RP11-702H23.2, FAM86FP, BMS1, CR848007.2, ADAM21, CCDC196, DGKK, RP11-475I24.9, RPL23AP11, ADAM20P1, ENDOU,
PTCHD3P1, RP11-266K4.1, ZNF28, RP11-505K9.4, RP11-755J8.1, PARG, ADAM20, MRPS31, TIRAP, RP11-104G3.2, MRPL46, SCAMP1, RP11-632K20.2, TRGV3, PIK3R6, RP11-214K3.25, AC093724.2, ZFP90, RP11-98L12.2, ACKR5, REP15, RP1-152L7.5, RP11-77K12.5, RP11-795F19.5, RP11-340E6.1,
OR5BT1P, CERS6, NPIPA8, TEX21P, GS1-114I9.3, RP11-74M13.5, FBP2, RP11-69H7.2, RP11-1281K21.2, RP11-885B4.2, KRT18P60, FAM90A1, AC092835.2, PKD1L3, UBE2Q2P16, RP11-741G21.1, IDI2, RP11-508N22.9, RFPL3S, RP11-15H20.8, SVIL2P, NTF3, DUXAP8, ANKRD62P1, ZCCHC18,
RP11-81A22.5, STAM, IFNG, NME2P1, CTD-2547E10.6, UBE2Q2P6, TAS2R12P, TPTE2P5, LINC00674, RP11-123K3.4, PTP4A1P6, RPL7P42, AC004381.8, ZBTB45P1, AL365273.1, OR8T1P, UNC119B, CTD-2562G15.2, SYNJ2BP-COX16, NRN1L, HAPSTR1, BMS1P21, AC027682.1, UGT2A3, FAM86KP,
ZNF550, WASHC2FP, LL22NC03-80A10.6, GOLGA8M, HDX, FAM187B2P, SMIM2, VMA12, IMPA1P1, ATE1OSP, KRTAP5-2, ESRRAP2, HNRNPA1P62, RP11-727A23.1, ADPRHL1, ZNF518A, ST13, BMS1P7, ZNF468, ADGRG3, ZCCHC12, HSPA14, PCBP2, RP11-157L3.6, CTD-2313N18.7,
RP11-182J1.14, RP11-382B18.5, CHST4, BCRP7, RP11-106M3.2, C14orf180, TDH, DFFBP1, RP11-342A23.1, RRN3P2, ACTG1P10, RP11-844P9.2, ULK4P2, BMS1P3, OR6E1P, PFN1P3, TSSK2, RPL13P6, ACOT6, UBE2Q2P11, RP4-614O4.11, CYP4F23P, RP11-697N18.3, RPL23AP53, ZNF322,
RP1-172N19.1, RP13-210D15.4, PARP4P3, RP11-407P15.1, CCDC150P1, AC025263.3, RP11-23J9.6, MRPL35P3, RP11-506K19.1, INCA1, RAB40AL, ZNF816, RP11-586K12.13, HMGN2P27, AP002884.2, PARGP1, GLUD1P2, TBC1D26, RP5-937E21.8, ULK4P1, RRN3, RP11-343C2.7, RP11-236F9.2, BPIFB9P, RP11-15B24.3,
PPP1R2P1, CTD-2649C14.1, MYO1H, BEND3P1, KRT8P47, PGA5, SMIM10L2A, SPTLC1P1, RP11-727A23.8, STAC3, XX-FW81066F1.2, REG3A, CLEC20A, GLUD1P6, RP11-403P17.5, LINC03124, TRGV1, CSH1, ALPI, RBMY2BP, RP11-605P22.1, RP11-433C9.3, RFPL1, RP11-369J21.13, CSPG4P13,
DEFB131A, RP11-192I24.1, DEFB109B, RP11-193F5.4, IL21, DEFB109D, RP11-1221G12.2, RP11-58C22.1, CTC-527H23.1, ZFY, RP11-346J10.2, CREB1, FIGNL2, RP11-403F21.4, CCDC179, RP11-404P21.9, AC055876.1, RP11-100G15.10, SIGLEC22P, FAM86HP, FAM238A, MDP1, RP4-809F18.1, CSH2, MOSMO,
CLDN34, IGKJ2, RP11-403I13.4, AC073135.8, CICP6, WFIKKN2, RPS9P1, RP11-474N8.9, FAM74A3, FRG2KP, RP11-215A19.2, CNOT1, ANTXRLP1, RP11-262H14.11, CCDC33, ANKFN1, EEF1DP2, RP11-303G3.6, RP11-536C10.20, RP11-145E5.5, RP11-536C10.12, AC010642.2, TCP10L, AC016582.2, RP11-477J21.2

Transcription factor: ZKSCAN2 (zinc finger with KRAB and SCAN domains 2)
